# Medial rotation of the medial malleolus

Organism: Homo sapiens
Source: Human Phenotype Ontology gene annotations

Hindfoot valgus (posterior part of the foot turns outward) in combination with forefoot abduction (front part of the foot (the forefoot) is angled outwards away from the midline of the body, relative to the hindfoot) and lowering of the midfoot.

Genes with this phenotype in their diseases (1):
- FBN1 (fibrillin 1): Marfan syndrome (OMIM:154700)

Identifier: HP:0008132
Parent terms: is a Abnormal foot morphology
